Organism: Canis lupus familiaris
Source: Gene Ontology annotations
Aspect: biological process
Evidence codes: IEA electronic annotation

Genes annotated directly (1):
- DBR1 (debranching RNA lariats 1): involved in, IEA

GO term: RNA fragment catabolic process
The chemical reactions and pathways resulting in the breakdown of a fragment of RNA, such as excised introns or sequences removed from ribosomal RNA during processing.
Identifier: GO:0000292
Synonyms: RNA fragment breakdown; RNA fragment catabolism; RNA fragment degradation
Parent terms: is a RNA catabolic process
